Disease: autosomal dominant nonsyndromic deafness 70
Species: Drosophila melanogaster
Database: Alliance of Genome Resources disease annotations
Description: An autosomal dominant nonsyndromic deafness that has material basis in mutation in the MCM2 gene on chromosome 3q21.
Identifier: DOID:0110592
Synonyms: autosomal dominant deafness 70; AUTOSOMAL DOMINANT NONSYNDROMIC HEARING LOSS 70; DEAFNESS, AUTOSOMAL DOMINANT 70; DFNA70; MCM2-related condition
Parent terms: is a autosomal dominant nonsyndromic deafness
Evidence codes: IEA electronic annotation

Associated genes (1):
- Mcm2 (Minichromosome maintenance 2): implicated via orthology, IEA based on MCM2 (Hsa)
